Organism: Homo sapiens
Source: Harmonizome dataset InterPro Predicted Protein Domain Annotations
Set type: protein domain
Association: protein-protein domain associations by sequence similarity to domain signatures
Measurement: association by computational motif search

Genes (17):
- EEF2 (eukaryotic translation elongation factor 2)
- EEFSEC (eukaryotic elongation factor, selenocysteine-tRNA specific)
- MTIF2 (mitochondrial translational initiation factor 2)
- TUFM (Tu translation elongation factor, mitochondrial)
- EIF5B (eukaryotic translation initiation factor 5B)
- GFM2 (GTP dependent ribosome recycling factor mitochondrial GFM2)
- GUF1 (GTP binding elongation factor GUF1)
- EIF2S3 (eukaryotic translation initiation factor 2 subunit gamma)
- GSPT1 (G1 to S phase transition 1)
- EFTUD2 (elongation factor Tu GTP binding domain containing 2)
- EFL1 (elongation factor like GTPase 1)
- GFM1 (G elongation factor mitochondrial 1)
- GSPT2 (G1 to S phase transition 2)
- GTPBP1 (GTP binding protein 1)
- EEF1A2 (eukaryotic translation elongation factor 1 alpha 2)
- HBS1L (HBS1 like translational GTPase)
- EEF1A1 (eukaryotic translation elongation factor 1 alpha 1)

Gene list: Translation elongation factor EFTu/EF1A, domain 2
Link: https://www.ebi.ac.uk/interpro/entry/IPR004161
